microRNA set: female sex differentiation
Species: Mus musculus
Database: miEAA, miRPathDB GO Biological process mature

microRNAs (2):
mmu-miR-133b-3p, mmu-miR-211-5p
